# low-density lipoprotein particle binding (GO:0030169)

Organism: Mus musculus
Source: miEAA, GO Annotations indirect mature

microRNAs (36):
mmu-let-7e-5p, mmu-miR-712-5p, mmu-miR-470-5p, mmu-miR-466i-3p, mmu-miR-1930-5p, mmu-miR-466f-3p, mmu-miR-329-3p, mmu-miR-19b-3p, mmu-miR-124-3p, mmu-miR-345-3p, mmu-miR-29a-3p, mmu-miR-5098, mmu-miR-344d-3p, mmu-miR-3073a-5p, mmu-miR-3090-3p, mmu-miR-223-3p, mmu-miR-34a-5p, mmu-let-7b-5p, mmu-miR-201-5p, mmu-miR-466p-3p, mmu-miR-186-5p, mmu-miR-362-3p, mmu-miR-466b-3p, mmu-miR-1941-5p, mmu-miR-1950,
mmu-miR-7b-5p, mmu-miR-410-3p, mmu-miR-467f, mmu-miR-344e-3p, mmu-miR-466c-3p, mmu-miR-693-3p, mmu-miR-301b-3p, mmu-miR-448-5p, mmu-miR-3059-5p, mmu-miR-9-5p, mmu-miR-433-3p
